Gene list: deadenylation-dependent decapping of nuclear-transcribed mrna
Species: Homo sapiens
Database: Harmonizome dataset GO Biological Process Annotations 2015
Description: Cleavage of the 5'-cap of a nuclear mRNA triggered by shortening of the poly(A) tail to below a minimum functional length. (Gene Ontology, GO_0000290)
Link: http://amigo.geneontology.org/amigo/term/GO:0000290
Set type: biological process

Genes (7):
- NOCT (nocturnin)
- PATL1 (PAT1 homolog 1, processing body mRNA decay factor)
- CNOT7 (CCR4-NOT transcription complex subunit 7)
- DCP1B (decapping mRNA 1B)
- DCPS (decapping enzyme, scavenger)
- LSM1 (LSM1 homolog, mRNA degradation associated)
- PAN3 (poly(A) specific ribonuclease subunit PAN3)
